Gene list: H3K4me3_HepG2_hg19_1 (part 2 of 4)
Species: Homo sapiens
Database: Harmonizome dataset ENCODE Histone Modification Site Profiles
Set type: histone modification site profile
Association: gene-histone modification site profile associations by modification of histone near gene in cell line
Measurement: histone DNA-binding by ChIP-seq

Genes, continued:
CATIP, FIG4, LACTB, RPSAP52, LOC284023, SMNDC1, ANAPC2, MED1, MRI1, SCRN1, ATIC, GRB14, ABTB2, CCDC89, GALNT2, BABAM2, CYP2R1, SH3TC2, FBXO32, DBX2, CHPT1, HES2, NDUFB1, FIZ1, BAG4,
DSCR9, CFAP46, HSD17B12, EIF4B, KATNIP, DDOST, GSTA4, PRMT3, SERPINF1, FAU, GUSBP11, FRAT1, GRIN2C, ADH5, RGS2, SLC2A13, FRRS1, MYL12B, RPS3A, ODC1, PRPF40A, AP3M2, C6orf62, DISP3, DNAJC8,
CIBAR1, OSTC, CRADD, RASGEF1C, REV3L, LRIG1, DNAJC24, B4GALNT4, IL17D, RACK1, LETM1, PDCD1, IFT74, SLC35A3, PHC3, DHFR2, ANKEF1, CSPP1, INPP4A, ROR1, GPT2, KCNS3, DOK1, GJC3, KLHL10,
PRPF18, TESMIN, KTI12, DENND6B, ADGRA1, COPG2, ABHD2, MALT1, C2orf68, CFAP57, SIRPA, ABCA1, SMAD3, ITGAE, IL10RA, SLC46A2, IFT46, AQR, LOC441242, GFOD2, LEF1, NHEJ1, RALGPS2, BCAT1, CYBRD1,
PARD6B, HNRNPA1L2, RAB36, IRAK4, LINC02897, RRP7BP, E2F5, EIF3B, ASS1, MED24, NKX2-5, OAZ1, MLF1, PLD6, CNTN4, HOXC9, ARK2C, ADCK5, NUF2, PPP1R7, C8B, LYRM2, CAVIN2, B3GAT2, HNRNPA0,
MTF1, RHBDL3, CDA, CDKN3, MIR345, ABHD4, LINC00494, CRISPLD1, MET, KLF7, PITX3, MIR497HG, PPDPF, COPE, PPFIA1, CCDC102A, APOC1, PPP1CA, BCL2L14, SLC2A4, CTRB1, DDX51, GOT1L1, RNF6, HIF1A,
MAP2K4, IFT81, DNAAF4-CCPG1, LOC284837, MRPS25, PPM1J, JCAD, MEF2D, MSL3, RRP36, NUP210, SLC17A7, JAG2, SENP6, SBK2, MAD2L1, GNAI2, PAX6, PLCL1, SMIM8, NUP93, MCOLN1, RRP15, RB1, GLG1,
SHC1, RAPGEF1, BMAL1, FBXO46, PAPOLA, QRSL1, NHLRC3, MUC2, EIF5B, DBIL5P, CNTD1, MRPS21, ANXA3, PRR12, F2RL1, ARHGAP10, PIEZO2, NPFFR1, LOC63930, DENND5B, BAIAP2L1, DGKG, PAX5, ADRA1D, LYAR,
PSMC4, PRKAR1A, EVI5L, GCC1, HSPA14, RPL23A, CFAP263, ISG15, PRORSD1P, LOC554206, ADNP2, RFX6, SMIM19, PER1, GBP1, NRGN, CR1, H2AC21, RPL7L1, ECI2, REM2, GPX8, BSPRY, KLHL17, EFNB1,
KIF7, LBX1, MIR3656, CCAR2, PRSS27, CHMP3, C18orf54, PPM1F, PLPP7, PILRB, SLC9A3-OT1, TLCD3B, API5, ETV5, SLC4A11, HNRNPUL1, PIGF, MIR1204, HNRNPUL2, GLCE, HSPBAP1, HEBP2, KDELR1, PEBP4, VCF2,
HPD, LOC729970, LGI3, CCND2, PHLDA3, C4orf36, ANGEL2, GPKOW, NEDD4, SLC25A21, POLR2H, MCC, ACTR1A, DECR1, RPS19BP1, DNAJB11, C10orf67, LOC100506844, FAN1, DLX4, PPM1G, MRPL35, HINT2, CIT, SCARNA27,
ARMC12, INSYN1, KANSL2, DNASE1L1, ADAMTSL5, CLNS1A, KIRREL2, POLR3F, PKN2, FRS3, CD46, MTMR4, FOXA3, EEF2KMT, SERTAD4-AS1, LEFTY2, LOC344967, RFX4, LINS1, SLC19A3, ART4, ACP1, CIMIP6, NUP205, FLVCR1,
FAM66C, ALS2, FAM86C2P, KRTAP5-11, ITGB5, C20orf144, OGDH, IL12A, DDX5, MRPS28, DUSP14, ICE1, RUSC2, BRCA2, MRPL55, MRPL2, CD4, SERTAD4, MIB2, NDUFS3, ATG12, PLEKHM2, NF1, RAB5B, ASPSCR1,
CCNK, PLAUR, LOC148413, MTHFSD, NENF, OSBPL3, GPATCH8, LOC100131691, CLTB, GAR1, PGM5, AGO4, APOF, CRACDL, PRKAR1B, FRMD6-AS1, CDC25A, DENND10P1, HELLS, ELMOD2, NPW, COP1, HP, CSRP2, KBTBD11,
PLPP5, LOC645513, ESD, LRFN2, MDGA1, CEP192, MFN1, GGACT, CORO1A, MEGF9, NMU, NDUFS1, RBM10, FPGS, CSTF2, B2M, KSR2, RBPJ, SH3BP2, CES1, RNF139, NIPA1, DDX59, NR2C2AP, HMGN2,
CHDH, PERM1, EPN1, QPRT, DDAH2, ACOT12, PRORP, PELI1, SLC38A9, PACSIN3, MTURN, HACL1, CDC20B, KDM6A, PAK1, MMP2, IGF2BP2-AS1, SLC25A18, CFAP300, FAM169BP, BRWD1-AS1, GCH1, DHRSX, CLK1, GNG7,
MCU, DDIAS, SALL4, PLEKHA5, CDON, DBN1, KCNC1, PSMA3, CDKN2B-AS1, ELP4, RELL1, ARAP1, GSTZ1, CMYA5, IDH3A, CAVIN1, DOCK7, CAMK1, CMAS, POLR2E, CSMD3, H1-10-AS1, RFC3, ACBD3, OXR1,
CLCN4, DUSP28, ATG2B, SLC35E2B, ATF7IP2, MAP4K1, RELB, PRKAA1, HAL, SAMD4A, CYP27B1, GRPEL2, LRRC8D, PRXL2C, KLHDC2, PDSS1, NHSL2, ABHD11, CUL5, IWS1, SAP130, PRKAG2, PDLIM4, ANLN, SMARCAD1,
FBXL12, RTN3, NEDD8-MDP1, CYP4F22, HOXC8, EIF3A, POLR3A, NCBP2, AFTPH, CASP8, TENT2, P2RY1, FRAS1, IL4R, H2BC20P, PPARGC1A, ARL11, GULP1, MOB1B, COPS7A, AP1B1, RBM12B-AS1, RALB, MAP1LC3B2, RAD52,
SEMA3F, SH3RF3, PARP3, PROX1, LOC100289230, NDRG4, MIR3143, CD99P1, PLEKHO1, ABCB9, EXOSC7, SHISA4, PIN4, H4C3, ARHGDIG, AMDHD2, COL14A1, MIR1181, POLH, CPT1A, SLCO4C1, POC1A, NIPAL3, RNF216P1, LMNB2,
C17orf100, MRPL47, PFN2, DNAJC5, BLMH, BMS1, S100A10, FHIT, PSMB10, DGLUCY, CCNB2, AURKB, GPHA2, C8orf44-SGK3, NME1, GNAI1, PPIC, RAP1B, ARL5C, LINC00612, MIR659, BCCIP, CHCHD5, AGO2, PSMB5,
LOC100507564, PANK3, SMDT1, DNAJC18, DPF1, ENTPD2, SERPINB1, FGF17, LOC100505715, PCNA-AS1, RIN1, DGKK, MCUB, AR, MTMR12, IDI1, ANP32E, MATN2, AP3S2, PLAA, DNAJC9, RMND1, LEMD2, MIA3, WASHC3,
RAB31, LMBR1L, RAB12, KLF14, ANKAR, TOP6BL, ATP5PO, MRPL23, MAGI2-AS3, GPATCH2L, REEP2, POU6F1, SLC35A4, MPV17, CYCS, LOC286190, MUTYH, PSMG4, HCST, HMG20B, ANK1, CYP2U1, RNU6ATAC, CCDC47, LRRC40,
CRELD1, SAMD9, BTF3L4, DARS1, C4BPA, LUZP2, RIMS1, NCK1, ANOS1, APOA2, KIF18B, MIER3, ATP5F1B, GCK, CMSS1, MANF, LSM5, CBX3, GANC, GGCX, LARS1, NLRP14, KCTD9, MIR933, DAZAP2,
H3C10, OSR1, FBXO10, IFI27L2, DDIT4L, PPIH, CHTF8, RAP2B, CCDC87, PDS5A, KCNC4, PLPP4, NUBPL, OXT, JADE1, HCFC1, CREM, HIP1R, HTRA3, SLCO2B1, RABEP2, NSUN5, KLHL5, SNU13, DYNC1I1,
AHI1, MUC20, LYRM4, BROX, KLKB1, ICAM2, MPHOSPH6, PML, LOC643201, MTDH, LAPTM4B, SFMBT2, PDZD7, DZIP1L, DNER, MPPED2, PMF1-BGLAP, KCND1, CNIH2, SLC4A8, SF1, COL4A6, MAPK4, LOC100133091, FRAT2,
AGMO, FAM156A, DNAJB13, MICAL3, C1QTNF2, LINGO3, LRRC45, ITGAV, AGL, NEURL2, MLXIP, CLCN3, LNPK, LOC257396, PLEKHA1, PRMT2IP, ADAMTSL2, PPM1B, BRWD3, GALNT3, CLGN, GABARAPL2, NEU4, GHITM, ABCC5,
GRAMD1A, PDGFRA, NMT1, SLC18B1, MYO1A, H3C7, EIF4G1, CFL1, PTPN6, PAK6-AS1, CELF3, AXIN1, PLTP, PECR, PON1, MYADM, FGFR1, KCTD13, JAK2, AP1G2, CASP7, RPS10-NUDT3, SLC22A17, IFNAR1, LLGL2,
IFT25, H2AC11, FANCM, C19orf25, NKX2-2, RPS9, DXO, NOL4, DDB2, GDF7, COPRS, RAB19, DPYSL5, FBXO30, PDGFA, MAP2K1, MTHFD1, N4BP3, AGPAT5, NSG1, LRRC46, MRPL33, COL11A1, ARNT2, DERL2,
RDX, PFKL, ATP7B, NUDT4, DOC2A, PDZD8, OTUD6B, LOC100287015, MIR3155A, RAD54B, FAM161B, RNF168, LONP1, HMGA1, COX4I2, RNF138P1, HOXC11, JMJD6, DTNA, FAM86C1P, CASP6, HNF4A, MIR3124, CCT6A3P, SLC45A3,
ACY3, DRC8, MIR4466, PSMB8, ITPR3, NTNG2, PINK1, HACD2, MTERF2, COTL1, DGAT2, SLC8B1, DAPK2, SIL1, KLHL38, GOLIM4, ARL3, LIPT2, MAPRE3, SAMD10, DAP, PIGO, RHBDD2, RNF141, DIPK1A,
LINC02913, PUS1, LOC100128398, ABHD6, HCG11, ACP4, CEP89, BORCS8, PRUNE1, LBH, C8orf33, RPL27A, NDST2, PGM3, CCDC171, LAP3, SLC4A1AP, BCO1, CFAP90, PSMA2, LOC100288911, C5AR1, CRK, SLC25A5, HEATR3,
RANBP10, IER5, COX18, CDK3, KTN1, SERBP1, FLJ44511, MDH2, CEP104, HMG20A, CDK19, PIR-FIGF, MYH7B, LOC339874, CMAHP, RPS16, PON2, CTPS1, PCSK6, CPLX2, AGA, PLCB2, CDHR2, BIN3, DTNB,
BNC2, AP5Z1, CLASP1, MIXL1, AP1G1, LTBP1, DARS2, ICA1, WDCP, MMP17, LAT2, ADGB, H2BC10, RHBDD3, MASP1, IGSF3, ISM1, RWDD4, D2HGDH, ALPK1, FAM216A, APOC2, KCNK5, PDXDC2P-NPIPB14P, PRKAR2A,
MRPS15, DNAH10, ERGIC3, RPS19, PDCD6IP, PTK2B, SMIM24, CHD9, ITPK1, CASK, SEPTIN3, PSMD8, IER3IP1, KLHDC1, GYG2P1, PCDH17, LAMA5, CHD7, NOCT, RFC4, DIAPH3, COQ7, EML3, FKBPL, LAMA1,
FGFRL1, NDNF, MICAL1, ANKRD34B, CCDC180, MARK3, SFN, LAMTOR1, RSRC1, DGAT1, PYDC1, HDAC11, FOXN1, NT5DC3, PHKG1, KXD1, AZI2, MIR3180-1, NDUFB2, POU2F1, INCA1, SLC51A, LTBP3, GAN, OVOL2,
H2AC17, PDXP, APBA3, RIOX1, F11, AP1AR, RNF39, ABCC4, CDO1, DHX34, H2BC5, COL21A1, LTA4H, RCN2, EXT2, H2AC12, SLC43A1, PA2G4, GTF2E2, ANKRD20A5P, EFHD1, HAUS4, PTPMT1, GOLT1A, PPP1R12C,
MICU1, MIDEAS, ARPC3, MPI, CANT1, PTPRO, NELFA, HNRNPAB, H4C2, PDCL3, SLC35E4, AP4S1, PRKCQ, CNPY1, SLK, CPE, CATSPERG, SLC39A4, RNFT2, NFS1, FBXO22, KIF9, EBF3, ZBED11, ALPL,
PDE4A, L3HYPDH, RASD1, MIR3925, PCED1A, RBBP4, SDHC, SLC27A5, MRPS9, PKP4, MIR4442, EVC, SMC1B, EPHB4, NFAT5, DDX55, ARHGAP29, ATAD3B, EPOP, LCA5, EHMT1, SHQ1, IRAK1BP1, SFR1, ATXN7L3B,
RAB11B, CPNE5, FOXD1, NSMAF, NR1H2, MIR210, ILKAP, PLD2, PAIP2B, HACD3, KCTD14, ING3, COMP, RALGDS, SLC16A13, ITIH3, HBQ1, MTFR1L, EDEM1, CFL1P1, PPP1R1B, HSPB2-C11orf52, CALB2, MTO1, ADAMTS7,
MYO1E, EFEMP1, POLQ, ATG2A, SCN8A, ANKLE1, LINC00523, NR6A1, MIR1469, PACRGL, SGF29, RELA, RSPRY1, ISX, OTUB1, NDUFB7, CNN2, GRM2, C1S, LINC00240, S100A1, NTN5, CDC45, MTNR1A, GRTP1,
SIRAL2, HLA-E, JAG1, MYL12A, LYNX1, C19orf53, NMUR1, PHGR1, ALG13, EP300, CORO7-PAM16, C11orf96, HTR7, ENO2, DCK, PIP5KL1, MFAP1, LOC441204, PTGER3, APPBP2, SLC29A1, SEPTIN6, CMTR2, PPIL6, MIR3142,
HMBS, MCFD2, RBBP8, SIRT2, GINM1, CCDC85A, MEA1, C8orf48, FLCN, BTN3A2, NAT9, AURKAIP1, FOXN3, GUSBP2, SDK2, RNF145, SLC22A31, CENATAC, BAGE4, MTA2, GLRB, CD83, SLC25A29, HES1, KDM7A,
IL22RA1, FBXL20, ITGB8, CARNS1, MCM3, NUP88, NCAPG2, PLEKHH2, FAM78A, HAUS6, SMIM12, LMTK2, ATPAF1, PRSS23, MIR4257, FOXJ1, FNDC8, MME, LRTM2, RARG, MRPL15, GSPT1, SATB2, CYB5D2, LOC283710,
FBXO15, CHRNB1, LGALS1, LMX1B, HTT-AS, LOC339807, CCSER2, CFAP77, DRC7, PPP1R14D, GPR158, IKBKE, MIR4310, HIF1AN, BCDIN3D, FZD7, CEP162, MIS18A, LMF1, PLS1, IL17RD, PTDSS1, FAM220A, BRIX1, LYPD6,
FGFBP2, POMGNT2, LYRM7, CLCN2, PDE4D, CTSH, LCTL, QPCT, SLC39A9, CAB39, CILK1, KNTC1, NIM1K, MIR19A, PRP4K, ABCD4, NCAPH2, NKX1-2, G3BP1, KMT2C, EPHB6, ATP6V1C1, CARD9, ITGBL1, DPY19L2P3,
COMMD2, PAPSS1, IDH3G, ACD, CPNE9, PSMB7, CFAP299, FOXJ2, ALKBH8, PCDHB16, FAM217B, CNOT8, NVL, RPS15, KRIT1, SLC33A1, MAT2A, DACT2, NDUFV2, POLR1C, PPM1H, POLDIP2, BTAF1, GNAS-AS1, SMAD6,
CD320, MOB4, MIR193A, SLC5A11, PRMT7, APTX, GTF2E1, HPGD, DHX8, PFKP, MRAS, GAPDHS, NR2F2, RAET1G, GUSBP4, ITGAL, ADAMTS10, DCBLD1, GNG5, ARVCF, MFAP3, CPQ, LLGL1, IQCH, DDI2,
NFKBIB, IL4I1, FBXL13, LCOR, FBXO33, MRPL1, ROBO3, PIH1D2, ARK2N, MAK, NBPF15, EIF1B, SLC39A8, PPP1R13L, RBM3, SGK1, RAD9A, FBXL6, NPEPPS, MUS81, PHACTR4, SIRT7, PEX26, FBXL14, MAG,
DDX46, AQP11, EOMES, ECHDC1, DEGS2, BGN, PHF24, NEDD1, IL15RA, MPST, MIR19B1, PIK3CD, NHLRC4, H2BC18, EMILIN3, ARFGEF3, MPG, RAPGEF4, GLDN, COG7, BATF3, LOXL3, EIF3J, FTX, KYAT3,
MBTPS1, ANKRD20A11P, MAPK6, FAM171B, IFITM2, MMS19, MRPL21, POM121C, FMNL1, PI4KB, BIK, ASXL3, RAD18, CHPF, CYTH2, HSPB8, MIR3684, PRSS12, EIF5, BCR, BORA, ELAC2, LOC100130093, FAM13A, MECR,
SLC47A2, NINL, HOOK2, SLC7A11, MAN2A2, AVPR1A, CELF1, DDX54, RIMS4, CRISPLD2, EXOSC10, MIR4323, EFCAB7, ELP2, MED18, PHF11, SLC26A10P, CYLD, FBXL9P, ETV6, MAPK11, PITPNC1, FNBP4, FBXO27, IPO4,
DEPTOR, PLIN3, DCAF10, DTX4, NUBP1, CRB2, HMX2, NTMT1, ARMH4, MIR4734, ABHD17B, ANKRD44, FBL, C5orf63, CPN2, RP9, SHROOM1, RPL36, FAM193B, CDC42EP3, BACE2, RPL12, DICER1-AS1, CPNE3, BTBD7,
RPS12, PET100, MAPKAPK2, MRTFB, ERICH5, FDPS, SCARF1, ARFGAP1, DIPK1B, RAB3GAP2, ASB9, SGTB, GUK1, NATD1, NOS1AP, TENT4A, MYCBP2, LBR, FOLH1, CALM2, ALYREF, FUOM, RNASEK-C17orf49, FZD1, PBLD,
SLC66A3, MIR2110, ABHD1, IQUB, PRKDC, KBTBD8, ARAP2, GPATCH1, CTDSPL2, ACTA2, LOC100499484, LOC284648, FIMP1, EPHA2, GID8, C7orf25, SCRN3, HINT1, GPR83, HSP90AB1, AFDN, RUFY2, LOC654342, OSBPL2, HOXA11-AS,
FMR1, CNN3, CA9, INPP5E, PCDHA7, CSF1, MNT, ATXN1L, HDAC6, SLC25A5-AS1, LINC00239, RPS27A, SLC6A6, FAM8A1, EYA1, FA2H, RPL7, PMS1, MFAP2, RIPOR2, SIVA1, INSM1, DNAAF2, SMARCE1, MST1L,
ARMC5, SLC30A1, IAH1, GAREM1, MND1, FGF5, SCAP, PDS5B, OTOS, DPYSL2, ERC2, SHD, SLC2A4RG, GOLGB1, AURKA, CEP170B, MTREX, LOC645166, NOC2L, MRPS24, GCGR, PNPLA2, LGR5, PLEKHN1, CCDC42,
GBP3, PSMB2, PPP4R2, GIPC2, GET3, FADS1, SMC2, CCDC124, HNRNPDL, CFAP61, RAP2A, PROCA1, CEBPA, N4BP2, SH2D5, PPP1R21, LEPROT, SCP2, SLC71A2, RFFL, CAPS2, IL11RA, POLR3D, MIR4497, CPSF3,
GNG4, SLC60A2, LRRCC1, RUNDC1, PCGF3, FGFR2, HINT3, NFKB2, PPP1R1A, ODAD2, KCNN2, LRRC8C-DT, RNF5P1, CCAR1, ADAMTS19, ALMS1, NR1H3, PRKD1, OSMR, CCDC160, ARMCX3, ERG28, RNU11, CD58, MACROD2,
CSF3, GOLT1B, INPP5A, GATB, COX5A, ASB9P1, NUP50, BRWD1, DLK1, PRKY, DCTN5, CCSER1, B3GNT7, IFI30, STPG3, BPGM, PGBD2, ENKUR, ONECUT3, RIMS3, KLC4, MIR3134, IMPA1, COQ2, RAB20,
BCRP3, GPATCH11, RAP1GDS1, KPNA4, AKTIP, DGKZ, SLC25A6, C1QBP, EIF4E3, H2AZ2, GGPS1, SELENOP, MYBL1, RABGAP1L, LCMT2, DSCC1, GDAP2, SMO, DDX1, CCDC63, FBLN1, RBFOX2, RIOK2, PMEL, H2BC7,
NIBAN2, LDLRAP1, KCTD3, HAUS8, ENGASE, PLPPR1, MFSD12, PTPRE, GPD1, ACAD11, SAA4, RHBG, ECD, CAD, LOC100287944, LACTB2, SEPTIN8, EVC2, CTU1, ENOX1, CEP120, PCDHB7, FBXO17, PJA2, GEMIN8,
CASKIN1, SLFN5, RSRP1, SLC25A10, DKFZP434A062, ACAT2, HEXB, IGSF23, MOV10, SCARNA17, OPLAH, ORMDL2, BCOR, HDGFL2, ASB7, HSPB2, GABRB2, HMGXB4, ARHGAP4, ACTC1, GBP2, NSUN4, HSF2, ACTB, HIP1,
GPRC5B, GATA5, CITED2, GJB1, NDUFA8, FNDC5, NEIL3, DENND11, YWHAH-AS1, DLL4, HACE1, HIKESHI, AK2, BMAL2, IPO9, ANKRD40CL, EIF1AX, KAT7, POLR2F, MRPL46, SLC10A1, CNPY3, HCG25, GUCY1A2, OSBPL11,
NR0B2, METTL18, SLC7A8, CES2, WASHC4, ETAA1, DUSP2, TMEM250, BOLA3-DT, FBXO7, CCNT2, NPRL2, RAB33B, MYL6B, RPL28, CCDC28A, RBM11, GRK6, NNT, SLC12A8, TNFRSF10A-DT, PRPF3, GUSBP1, LINC00235, DAW1,
CHGB, CCDC62, ILF2, SLC2A5, SGK3, CD160, PLEKHD1, PRKRA, CCDC18, PRPF38A, MIR143, ADGRB3, SIAH1, SH3YL1, KLHL29, LOC100131496, LHFPL4, CEP43, NAA16, DLX5, ACSM3, CHST6, CRY1, C4BPB, ABCG5,
CYP39A1, RAD51L3-RFFL, LCLAT1, LOXL1, RUMY1, BCL3, CCDC34, MLH3, FMNL3, MIR636, PPP6R3, CDCA5, RAB40C, GTF2IRD1, SENP1, RSRC2, S1PR5, AQP5, CHRNB2, PEPD, FAM120B, MARVELD3, SLC25A46, BCL2L2, DAD1,
MIR4795, REEP5, CMBL, FREM3, CPZ, PIGA, MBIP, FAM3A, CBX4, AAA1, NHLRC2, MAFG-AS1, NUDT19, CDCA8, LRP1B, ADAMTS9, DQX1, CBX5, BSDC1, INTS11, EDEM2, IFRD1, RPS26, CORIN, PUDP,
SLC38A3, CARMIL1, PSAT1, EEIG2, CRYBG2, SPRING1, ELAC1, NR2F6, CPLX1, CDK5RAP2, ERCC3, ARMC2, NAA60, MYRIP, H2BC9, B3GALT2, SLC48A1, HEXA, BCAM, MICALL2, BLOC1S2, DRC12, RACGAP1, OSR2, JAM2,
E2F6, SLC30A6, DECR2, KLF2, HSDL2, MYH14, BICD1, SLC44A3, PEX7, JPX, OTULIN, GLS, INTU, MYOM3, PRELID3B, CS, ACSS3, RAPGEF3, MAPK8IP1, GHRL, PRIMA1, ACTR3, CPA6, DLG4, PELI2,
RTCA, DIP2A, SCLY, CFL2, PABIR3, PSMD12, CASP8AP2, GM2A, ELMO2, JMY, BCS1L, NTN4, AFAP1L1, DDX19B, GPRC5A, KIF18A, MPC2, COX15, B4GALT7, CASP9, SF3B4, ARFIP1, SLC16A1, GNG12, RRP1,
MAP4K5, MPPE1, ADAMTS1, MTFP1, NCMAP, A1BG-AS1, KIAA0040, RAB7A, SLC6A19, LRRC58, GLDC, FZD9, INHBB, GGT1, ABHD3, MIR4736, SCGB3A1, RAD51C, FRZB, INTS1, PRDM6, ATAD3A, MRPL27, NEURL1B, LLPH,
ALDH18A1, OPA1, GCHFR, ACO2, SEC22B, PRKCB, MEF2A, DLEU1, ICA1L, NDFIP1, LOC100506990, FBXW4, CIAO3, PWWP2B, ADAM11, DPP4, LTC4S, CDK2AP2, SH3RF1, LIMK2, LOC339803, SHOX2, KHDRBS2, CTR9, ATP5PF,
ATOH8, MTG1, ABCC8, GUCA2A, RBFA, SCAMP2, LRATD1, RSF1, NAGS, ELP3, IL11, NOL8, LHX4, PRM3, CCT2, INSM2, PEF1, ARSF, GRK5, SDE2, LRRC26, MRPL3, ALKBH6, BTBD9, LINC00475,
RPS21, LAMTOR4, PGPEP1, ARMC8, FAXC, AGAP2, TMEM267, RFESD, KLHL12, SIRT4, MORN5, AMN1, COLCA1, MSTO1, ERAP1, QDPR, COBL, PCID2, FANCF, CYB5R5, LRRTM1, CORO2B, RFXAP, SERTAD3, ROCK1P1,
PPP1R3E, LIME1, CRYAB, EDN1, PIM2, RPL10A, BOLA3, BRAP, METTL13, KDM8, SERGEF, FAM219A, FGFBP3, HOXA5, RANBP9, PGAP2, PRPF38B, KDM5B, LIN54, OSBP2, ASCC2, ELK3, KCNA3, SLC4A4, MESD,
COG2, CRLS1, EIF4G2, B9D1, PODNL1, CCDC74A, LYPLAL1, PIEZO1, PPP1R8, PAXBP1, PSEN1, MIR3193, ITGB3, ELF1, RASA1, PPP1R3F, ATP13A1, RWDD2B, LIG3, MIR586, LINC02875, LOC100270746, HUNK, GTF2F1, ARL2,
EVX2, BSN, ABTB3, MARCHF5, MYNN, BPTF, PLA2G12B, BEND5, PLS3, EIF4ENIF1, PCYT1A, CCDC86, PODXL2, KREMEN2, ADM, INTS7, PLA2G3, SCAND2P, KIAA0586, EXTL2, KCNS1, R3HCC1, PSORS1C2, KRTAP10-6, PLEKHM1P1,
RASSF6, PLEKHH3, MIR618, PTPDC1, CDC42EP4, CNKSR3, MIGA1, LOC100294362, PI4K2A, GPS1, IFT172, CSNK1G1, RBM48, LAD1, GOLGA8B, NR1D1, ATG14, NTRK1, ARHGAP11A, FSCN2, DOK7, PRELID3A, FTO, CCDC142, ACAT1,
AMMECR1L, LOC100130417, CTDSPL, HARS2, POU3F3, GPN1, FARS2, IBA57, ING2, ATPAF2, DZANK1, HSD17B4, NANP, B4GALT2, LOC100499489, PCOLCE, AZIN2, PID1, BMP8B, CEP83, KLHL30, RNASEK, HMGCLL1, ENY2, PLEKHF2,
CPD, FBXL17, CUL7, PVR, FOXP2, RPP25L, GFPT2, LAMTOR5, SH2B1, CHEK2, PSMC2, MAP3K9, DPH2, PTPRD, ARHGEF37, ARHGEF40, ARL14, MACROH2A2, LOC440700, LMLN, PPP4C, C9orf43, TENT5A, FAIM, DST,
FBRSL1, FAM27C, BMP6, DCAF4, PLCD1, PPM1K, PRR7, ASTN2, PHIP, PIGL, BRD10, CTSS, HEBP1, EXD1, ALX4, PKNOX1, CETN4P, NSMCE3, RASIP1, COX6B1, PKMYT1, DUS1L, EIF2AK1, EFHC1, ABHD14A,
PARD6A, CNOT6, AASDH, FRMPD1, GGA1, PPP2R5E, TMEM131L, PDGFRL, KIF11, PDZD4, PRDM1, KLF16, FAM53A, SHISA2, ARC, RGL3, PTGER4, RBL1, EOLA2, GBX1, DAZAP1, POLR2I, HMGB2, RTN4RL2, FBXO3,
SLIRP, NYAP1, SLC22A25, MAP3K12, FFAR4, LINC02908, SLC10A5, CGRRF1, PRDM10, RGS19, ABI2, MYLK-AS1, SARNP, KCNH6, MT1M, SF3B2, LINC02693, CLBA1, RTCB, CYP4F11, MAN2A1, MAMDC2, SMIM10L2B, CIAO2A, CMC2,
COG5, NDUFAB1, PPP5C, CENPV, RHPN1, CCDC97, PFKFB1, SMAP1, KAT5, EPHX2, NFATC4, CEP295, RUNX1T1, DDX11L10, FAM177A1, SLFN11, LDLRAD1, A4GALT, KCNJ10, MPP2, ASB3, NPAS1, LIPG, PKHD1, CHST10,
SERF2, SLC10A7, FOXF1, ATRIP, ANKFY1, MIR4514, CFAP70, HMOX2, CCDC137, CHRNA5, H2AC19, CNN1, CAB39L, BFAR, POLG, CTTNBP2, MRPL45P2, MAP4K4, RALY, FBXO24, DGCR6L, ERN1, MYL9, PNRC1, CALM3,
LTAP1, HGS, NCAPG, ARSK, GEMIN6, CCDC82, HAS3, SEMA4B, LOC100506023, RHPN1-AS1, CAT, ARPIN, SERINC5, CHCHD4, MCF2L, LSM14B, SLC13A5, SBK1, LMAN1, NDUFAF4, SAMD4B, CEPT1, NPPC, COQ10A, FAM43A,
GSTM3, PDK1, RPA1, HNRNPA2B1, LANCL1, GMEB1, PLPP1, SLC9B1, SLC25A20, LY6E-DT, RAB6A, PNPLA3, RAB11FIP5, SCN3B, TASOR, EYA3, ANK3, BAALC-AS2, RTBDN, HOMER3, KPNA1, ETV3, MDK, LOC100132356, NOG,
GLYCTK, CRYGC, CDC42SE1, ADAMTS6, ABR, MDH1B, DNAI1, SEC61G, CLOCK, MED21, PSD4, JKAMP, RRAGA, MED27, CTNNB1, HMSD, GDI1, NACC1, GTF2H1, LANCL2, INTS3, PRICKLE3, PRR11, CSTF3, CPSF4,
EGOT, LOC100506207, SLC67A1-AS, COQ10B, AP2B1, KDM4B, OTULINL, FOSL2, PRECSIT, RASA4CP, ELP5, CCDC14, MEGF8, ADHFE1, FGL1, PTGFRN, ANO7, LY96, KPNA5, PIP5K1C, LTN1, SEMA4C, CDKL5, PYCR3, FXYD3,
FBXO43, EGR3, APOBEC3B, RPS8, SIRT6, MAGOHB, ENTREP2, SARAF, MRPL11, CPXM1, SLC12A5, APLP2, FLYWCH2, FADS2, HSD17B2, AP3M1, RAB13, CDC25C, SLC9B2, GEMIN8P4, METTL5, NAA25, SGSM3, GNPAT, MORN4,
KYAT1, EDAR, GPR137B, GDPD5, PARD3, MAP3K7, MRPS35, AGPAT2, NKX3-2, CCDC7, RASGEF1A, PPFIBP2, LOC283922, CACNA1G, LOC100131564, R3HDML, SLC25A17, PTDSS2, MIR4674, RGCC, QTMAN, RNF115, CDAN1, REEP1, COL1A1,
DNMT3L, ATOH7, GPR108, HES3, FXN, MIR126, SIAH2, FAF2, MRPS2, PRKAA2, LVRN, PRKN, PABIR1, LOC646626, MYEF2, PALD1, ASAP2, DEPDC1, LOC100288846, MTHFD1L, SCUBE2, ALDH4A1, KLHL27, SLC16A4, ADAT1,
ADGRD1, SKA1, DENND2D, MRPL50, IFRD2, NOP16, NKX6-3, RELL2, EPHA4, POLR2A, PROCR, PARVA, LUC7L2, PTTG1, CLASP2, MIR4488, CALCR, ATP8A2, MIR4673, LOC440028, AQP7P1, H3C2, RIPPLY1, MRFAP1, AGPAT3,
LOC113230, GPATCH4, SCAF8, LOC391322, RETREG2, CHST15, FXYD5, DEK, AKAP1, FBXL5, AASDHPPT, SH3BP4, ALAD, EPS8L3, MARS1, MIR4519, ATG4C, RSAD1, EIF4EBP2, COQ3, GFAP, FLYWCH1, HJV, MYO1H, RAB42,
GCFC2, HFM1, CEP350, RECQL4, AAAS, KCNJ8, ARID5A, HOXA10-HOXA9, RALGAPA1, KIAA1586, LRP4, CLCN5, MBOAT4, SAMTOR, PARD6G, GPSM1, EEF1AKMT1, METTL6, CCDC43, RFC1, KCNK4, PCSK1N, SCNM1, TRAPPC14, AHSG,
ACP5, CHP1, METTL15, MIR3176, PDP2, FKBP5, MSANTD1, LINC00327, DDX6, NTN3, RPRD1B, ODF2L, ATP13A2, C7orf57, P3H1, BICC1, SCARF2, ACBD6, MAP3K13, SLC45A4, ARPC5, ACSS1, FOXN2, RHOV, NCOA2,
RNF146, IRS4, BORCS6, GNL3L, GIT2, PIGM, EDRF1, SF3B5, ANKRD33B, IMMP1L, FGF22, CFAP69, NUBP2, DPAGT1, METTL25B, KIF13A, CTSL, RNF113A, KLF15, CEP44, B3GNT3, ITPRIPL2, GATAD2B, MIR3615, NSUN3,
CPTP, LOC285000, CDK5RAP3, BAZ2B, CLRN2, MRPL24, PKD2, BNIP1, ATAD5, HAPLN3, SLC30A9, ADAMTS17, BOC, COXFA4L3, ARX, PRPS2, CHTF18, RBBP9, RFC2, ACSS2, RPS2, NPB, PAF1, SCAMP5, CSNK2A1,
CDC7, MAST4, DNAJC9-AS1, CYB561A3, H2BC4, LRRC28, RTRAF, GSK3B, NR4A2, PPP6R1, PMS2P1, MOXD1, ADAMTS4, ERCC6L2-AS1, H2BC21, KCNIP4, R3HCC1L, ARID4A, IFNAR2, DBR1, ELOVL3, RPL35A, ATP11A, LDHA, PRCP,
MATN4, ANGPTL4, PDLIM7, DNAAF3, FAM162A, POLG2, E2F8, CCDC163, SLC22A23, GPX2, DAB2, B3GNT2, DIPK2A, AGTPBP1, KCNE4, CENPO, INSIG2, OXNAD1, POMP, ASCL2, CLDN9, MON1A, LYPD3, PGCKA1, ATAD3C,
RAMAC, HSF2BP, BRIP1, PPAN, DHFR, FBXO4, EFNB2, PACS1, CMC4, ESPN, POFUT2, CYB5D1, MECOM, DNAH6, OAS3, PSAP, FOXQ1, CHST3, MYLK, ANKRD13C, FBH1, FOSB, NKD2, CHRDL2, RHOA,
CNDP2, PIANP, RNF216, POU2F2, AMDHD1, PTCD2, MRPL40, ARMH3, ERP44, ANXA11, MSX2P1, PREP, VMA22, OCRL, NUS1, S100A2, NTN1, DDO, ERLIN1, BAZ1B, CFAP44, ENTREP3, ANKRD63, ALG10, PRPF31,
FLJ33534, CLCC1, METTL9, IQGAP3, POLR2G, IDH3B, DNPH1, DCAF6, HMBOX1, NAA35, APOC1P1, ILF3, FHL3, ELOVL7, OSER1, ARRB2, PPIF, NXPE3, EIF1AD, CIMAP1B, LOC286359, CD248, KIT, ARHGEF18, PEX11A,
RITA1, FIGNL1, CLEC4F, FAM76A, ILDR2, ENOSF1, GPR157, RIMS2, DHRS3, LAMTOR2, AVIL, GSTM2, HIC2, FOXA2, LRATD2, PAX2, LACC1, GOLPH3, CAPN10, FAM151B, KCTD21, SH3GLB2, SHTN1, MAP2K6, PAX3,
BARX2, KRABD3, AKT2, BAP1, LRRC37A3, KCP, CCDC88B, SERINC1, INPP5F, P2RY8, OGFR, RAB3GAP1, HOXA7, PRKAG3, ARPC4-TTLL3, BCL9, ERCC8, S100A11, RRN3, OLFML3, LOC728323, PDZRN3, ANG, AP1M1, JAK3,
PAX9, EPHB2, RRN3P3, ADO, F11R, BRPF1, IRF5, KITLG, CHERP, CLPSL2, MTERF4, ACTR2, CFAP68, LRRC24, POLR1A, IL6, PLSCR3, HOOK1, PLIN4, ADD1, FAM114A1, EIF4E1B, LOC100507053, OGFRL1, CPT2,
ABCD2, ENO4, CRPPA, PLA2G6, NKAP, SFXN4, HAGH, COG8, IDNK, DFFA, BLTP2, SERF2-C15ORF63, DOLPP1, RUSF1, LSM1, MZT2B, MT1DP, INTS4, SLCO3A1, AKR7A2, RAD51D, DOCK9, HSPA13, PGAP1, NGRN,
MATN3, HAUS2, BCL7B, NPDC1, PCBP4, EXPH5, EIF3I, RPS5, PLK5, PPIE, CDC16, SMARCC1, ABHD14A-ACY1, ALDH2, ENPP3, MEN1, LINC00222, CHCHD7, PIGG, PRUNE2, PSMD4, FAT1, LCN15, RAB4B-EGLN2, LOC730101,
NOL12, COL4A4, RNF8, ASTE1, CAHM, ACOT13, RAD17, SLC7A2, OARD1, RNF217-AS1, DHDDS, DCAF17, EXOC1, SELENOO, LHPP, RPUSD2, PRODH, ATP6V0E1, ANKIB1, H3P6, KIAA0232, DACH1, PRDM7, FAM111A, SLC1A4
